Organism: Homo sapiens
Source: Enrichr library GeDiPNet 2023
Set type: genes associated with a disease
Resource: http://gedipnet.bicnirrh.res.in/

Genes (20):
- RAD50 (RAD50 double strand break repair protein)
- BRIP1 (BRCA1 interacting DNA helicase 1)
- ABRAXAS1 (abraxas 1, BRCA1 A complex subunit)
- C11orf65 (chromosome 11 open reading frame 65)
- RAD51 (RAD51 recombinase)
- TP53 (tumor protein p53)
- BRCA1 (BRCA1 DNA repair associated)
- ATM (ATM serine/threonine kinase)
- MLH1 (mutL homolog 1)
- PALB2 (partner and localizer of BRCA2)
- MRE11 (MRE11 double strand break repair nuclease)
- RAD51D (RAD51 paralog D)
- RAD51C (RAD51 paralog C)
- NBN (nibrin)
- CHEK2 (checkpoint kinase 2)
- PTEN (phosphatase and tensin homolog)
- RPL21P4 (ribosomal protein L21 pseudogene 4)
- BRCA2 (BRCA2 DNA repair associated)
- RAD51B (RAD51 paralog B)
- BARD1 (BRCA1 associated RING domain 1)

Set: Hereditary Breast And Ovarian Cancer Syndrome
